Organism: Danio rerio
Source: Gene Ontology annotations
Aspect: molecular function
Evidence codes: IBA biological aspect of ancestor; IDA direct assay; IEA electronic annotation; ISS sequence or structural similarity

Genes annotated directly (5):
- flt4 (fms related receptor tyrosine kinase 4): enables, ISS; IBA
- kdr (kinase insert domain receptor (a type III receptor tyrosine kinase)): enables, IBA
- kdrl (kinase insert domain receptor like): enables, IBA
- nrp1a (neuropilin 1a): enables, IDA PMID:12142468; IEA; IBA
- si:ch211-167j9.5 (si:ch211-167j9.5): enables, IBA

GO term: vascular endothelial growth factor receptor activity
Combining with a vascular endothelial growth factor (VEGF) receptor ligand and transmitting the signal across the plasma membrane to initiate a change in cell activity.
Identifier: GO:0005021
Synonyms: vascular endothelial growth factor E-activated receptor activity; vascular endothelial growth factor-activated receptor activity; VEGF receptor activity; VEGF-activated receptor activity; VEGFR activity
Parent terms: is a transmembrane receptor protein tyrosine kinase activity
